# Hcfc1 (host cell factor C1)

Organism: Mus musculus
Source: ChIP-Atlas target genes
Method: ChIP-seq peaks within 1 kb of the transcription start site, averaged over public experiments; at most 1,000 genes are listed

Genes ranked by mean peak score (1000):
Fyco1, Calcoco1, 9430015G10Rik, Ddx23, Btrc, Usp5, Cdca3, Chmp4b, Banp, Crebl2, Zcchc8, Pemt, Pnkd, Aamp, Tmem115, Sympk, Foxa3, Pierce2, Ccpg1, Unk, Nudcd1, Eny2, Nedd8, Gmpr2, Vcpip1,
Pa2g4, Zscan22, Ifrd2, Pafah2, Zfp189, Mrpl50, Tmem43, Chchd4, Mmachc, Ccdc163, Lcorl, Clpb, Snx27, Cdk5rap2, Ints9, Hmbox1, 1110004F10Rik, Prcc, Wnk1, Nop14, Grk4, M6pr, Smarcal1, Dync1i2, Cep128,
Invs, Erp44, Tfeb, Nudt13, Tsnaxip1, Ranbp10, Katnal1, Stk25, Ptprf, Josd2, Ttc13, Arv1, Ncln, Gspt1, Rexo2, Slc35b4, Capn15, Sharpin, Maf1, Ormdl3, Hsph1, Desi2, Max, Ndc1, Rpgrip1l,
Fto, Thrap3, Tmem101, Snx17, Eif2b4, Rab1a, Gtpbp2, Stau1, Fbxo48, Scrib, Rpia, Rangap1, Pprc1, Gatb, Dmac1, Ric8b, Sf3b2, Ralbp1, Kif2c, Zfyve1, Usp35, Kctd21, Clec16a, Naa38, Cyb5d1,
Phf13, Ap2m1, Dhx33, R3hcc1l, St3gal2, Gtf2h4, Fastkd1, Phb1, Ctdp1, Chchd6, Wbp2, Tpr, Odr4, Dffa, Qtrt2, Ccdc191, Gpank1, Csnk2b, Sec11c, Gfus, Ciao3, Fbxw11, Zfp637, Mrpl44, Usp31,
Nutf2, Nup153, Ipo13, Cpsf1, Iftap, Pacc1, Mitf, Mrpl19, Tmem258, Fen1, Morf4l1, Ap2s1, Commd9, Syt3, Zfyve19, Dnajc17, Spink10, Fbxo38, Usp48, Aak1, Ndufb5, Mrpl47, Serpini1, Pdcd10, Vti1b,
Smim13, Cdk9, N4bp2l2, Derl1, Zfp90, Plekha1, Rbl2, Mapkapk5, Med27, Itpr1, Krr1, Bicd2, Tmem11, Clcn7, Ing3, Polrmt, Ndufs2, Rabac1, Bod1, Fam168a, Otud4, Rcc1l, Tmem245, Timm22, Espl1,
Cwc22, Ncdn, AU040320, Dus3l, Smpd3, Vps50, Mff, Ccdc126, Thyn1, Acad8, Dstyk, Bcl2l12, Calr3, 1700030K09Rik, Kif13b, Mrpl21, Ighmbp2, Fdps, Gid4, Prpf4, Cdc26, Tmem94, Pigu, Ccp110, Ubqln4,
Lamtor2, Phf12, Sirt2, Nfkbib, Tmtc3, Cep290, Snapin, Cdk5, Cmas, Timm13, Zfp691, Scaf1, Haus6, Nbr1, Brca1, Timm21, Fbxo15, Pcm1, Mrps25, Fam185a, Ccdc146, Wdpcp, Mdh1, Mtg1, Vrk1,
Aplf, Tial1, Nprl2, Cyb561d2, Edem3, Specc1, Ttc41, Hsp90b1, Znfx1, Strn, Ctu1, Zcwpw2, Azi2, Nup205, Cant1, Kbtbd8, Ap5s1, Erdr1x, Cox7c, Etfdh, 4930579G24Rik, Cnot4, Fam193a, Alg14, Zfp738,
Smim11, Sec61a1, Srprb, Mrpl42, Skic3, Arsk, Ccdc90b, Ahcy, Trub1, Abcf2, Rpp30, Lrwd1, Alkbh4, Dnajb12, Rttn, Ppp2r5b, Lmnb2, Zdhhc14, Nfxl1, Xrra1, Spcs2, Rubcn, Vipas39, Ahsa1, Adipor2,
Mfn2, Slc27a4, Ifrd1, Snx16, Polr1b, Bet1, Zfp729a, Sgsm3, Smim30, Ncoa3, Lemd2, Cnot1, Ndufa3, Tmem147, Ppp1r12b, Vezt, Fgd6, Chchd3, Psmd7, Prim1, Rad18, Dhx30, Cfdp1, Trp53rkb, Sdccag8,
Cep170, Ca11, 2210016L21Rik, Ndufv1, Prmt6, Aars2, Snw1, Tsc2, Nthl1, Ddx47, Slc39a13, Dcps, Ube2j2, Clp1, Srp19, Stx16, B3galnt2, Rdh14, Xpot, Cdca8, Airim, Zfp60, Brd3, Atp5po, Cnih4,
Zc3h11a, Zbed6, Vps41, Zfp607b, Dffb, Cep104, Matcap2, Zmat5, Uqcr10, Opa1, Cbr4, Wdr46, Pfdn6, Cpap, Retsat, Elmod3, Mars1, Prpf19, Rsbn1, Srsf2, Mfsd11, Edem2, Psma2, Mrpl32, Trak2,
Trmt1l, Tcof1, Swt1, 9130401M01Rik, Rpl27, Dedd, Mex3a, Inpp5b, Zranb3, R3hdm1, Zfp451, Rab30, Trpc4ap, Dym, Dimt1, Snrnp200, 1810024B03Rik, Tonsl, Togaram1, Klhl28, Bub1b, Rab5c, Mrpl34, Abhd8, Gtse1,
Nmt1, Wrnip1, Gsk3a, Nelfa, Csrnp2, Atp13a2, Abcc5, Htra2, Oscar, Farsa, Prkcsh, Odad3, Castor2, Lrrc51, Csde1, Serbp1, Map3k10, Fcsk, Utp11, Ccdc77, Zbtb17, Dnajc18, Abcb8, Cops8, Adck1,
Ncbp2, Ncbp2as2, Cdk19, Ppme1, C2cd3, Pank3, Zfp933, Ubac1, Pabpc1, Clint1, Acp2, Tmem127, Ciao1, Ppp6c, Zfp180, Tssc4, Ate1, Naa60, Gpr108, Ccz1, Suclg1, Slmap, Cxxc1, Fbf1, Fntb,
Fam53c, Atl3, Wapl, Sirt4, Ywhag, Fem1a, Zfr, Sdhaf3, Zfp420, Tmed9, Mea1, Klhdc3, Rab29, Wasf1, Smug1, Cdc40, Kat7, Dennd1a, Ssr2, Zswim9, Lig1, BC003965, Tpgs2, AW554918, Eml6,
Mrps15, Mynn, Iqgap3, Ube2n, Terf2, Ubr2, Zdhhc16, Exosc1, Marchf5, Cpeb3, 4833439L19Rik, Skp2, Lmbrd2, Appl2, Taf8, Exo1, Kpna3, Rnmt, Mims1, Ift88, Men1, Usp30, Zbtb7a, Rpp40, Eif2s2,
Lta4h, Slc29a2, Tmem160, Zfp949, Ado, Zfc3h1, Thap2, Cc2d1a, Brme1, Hsbp1, Gtf2i, Mrps22, Fam222a, Adat1, Fis1, Tmem214, Enkd1, 4933405L10Rik, Gpt2, Emsy, Bub3, Cic, Pnpla6, Sertad3, Trmt10a,
Mttp, Zfp369, Tfap4, Tnfaip1, Ift20, Ubl3, Knstrn, Clpp, Haus1, Klhdc4, Sfxn5, Afg1l, Rpl15, Nkiras1, Eloc, Tssk6, Ndufa13, Rhbdd2, Tle4, Slx4ip, Mkks, Ubxn4, Hace1, Kat2a, Pde6d,
Cops7b, Phactr4, Slc38a7, Kmt2b, Dtx2, Med6, Wrn, Purg, Letm1, Rnaseh2c, Exoc6b, Rpl6, Taf6, Cnpy4, Txnl4b, Dhx38, Zfp94, Slc38a9, Phlpp1, Plaa, Skic2, Nelfe, Rida, Pop1, Zw10,
Zfp28, Ipo7, Rptor, Mettl8, Dcaf17, Ccdc22, Ahcyl2, Ndrg3, Srrm2, Slc37a3, Tfpt, Prpf31, Zfp780b, Trappc3, Ahdc1, Dynlt2a2, Dynlt2a3, 1700008O03Rik, Zfp513, Mettl25, Ccdc59, Psmc4, Thoc3, Prdm15, Ushbp1,
Babam1, Llgl1, Tmem33, Phf23, Bloc1s5, Zfp277, Mocs1, Dock4, Mrps33, Tmem161a, Rdh11, Fbxo46, Klhl24, Fbxl18, Hsd17b4, Snrpc, Rcan1, Lztr1, Slc9d1, Dcun1d2, Prpsap1, Map1lc3b, Wdr70, Rfx1, Map2k5,
Dgat1, Eri3, Creld2, Alg12, Cdc34, Zfp46, Abl1, Ksr1, Rab8b, Tomm22, Prkci, Pus3, Ddx25, Psmd11, Ppcdc, Kctd5, Tcte3, Dnm1l, Rpl34-ps1, Rpl34, Pomt2, Gstz1, Fbxo9, Cilk1, Lrrc45,
Cenpx, Rps27a, Clhc1, Ippk, Dcp1a, Psmb2, Ermardl2, Uqcrh, Lrrc41, Zfp383, Trmt10b, Ggps1, Arid4b, Tmod3, Ube3c, Fbxw8, Taco1, Elp6, Hscb, Chek2, Wiz, Uspl1, Zbtb40, Rad51, Zfp24,
Ndufa10, Gtf2h3, Eif2b1, Ogfod1, Nudt21, Unc50, Coa5, Tex30, Pgm2l1, Abraxas2, Daam1, Spc25, Zfp568, Tmem131, Pdia5, Cdip1, Cep97, Dcaf1, Sap30, Suco, Gmppa, Ppil2, Mvb12a, Hikeshi, Gtpbp8,
Scyl3, Zfp174, Jtb, Cep162, Sgf29, Peli1, Psmd4, Hbp1, Dpm3, Armc1, Mrpl11, Nrde2, Dus1l, Daxx, Eif4a3, Papola, Med23, Mrpl20, Ermardl1, Ammecr1l, Arpp19, Zfp354c, Rbsn, Ube2d1, Ccdc124,
Psmg3, Tmem59, Tceanc2, Tmco1, Pibf1, Dis3, Ube2h, Ero1b, Aph1a, Ttc4, Nars1, Pex3, Adat2, Amn1, Ddx18, Lman2, Rrs1, Bckdk, Zfp1, Asxl1, Eif1ad, Banf1, Xab2, Pet100, Ube2g2,
Thap11, Ttc1, Tbc1d8b, Tbck, Aimp1, Zfp661, Mrpl1, Dpp9, Zfp712, B4galt7, Ahctf1, Dnttip2, Wdr59, Rab1b, Snrpb2, Psmd3, Wdr12, Carf, Polr2j, Rps20, Sesn1, Tma16, Cep57l1, Deptor, Rrm1,
Cycs, Zfp606, Ahcyl1, Setmar, Zfp384, Tpgs1, Txndc9, Eif5b, Rps19bp1, Rbm34, Tmbim4, Pnisr, Rnf10, Dctn2, Acp6, L3mbtl2, Sf3b5, Eif3c, Ttbk2, Exoc4, Yipf2, Timm29, Ap1g1, Acly, Rps3,
Cdc45, Zfp14, Fam149b, Ecd, Ppil3, Nif3l1, Dars2, Armh3, Wdfy2, C87436, Wdr75, Thap4, Tmem208, Fbxl9, Psmb5, Snrpe, Prrg2, Nosip, Cdc25a, Nvl, Map2k6, Tufm, Ctnnbl1, Palb2, Dctn5,
Dpm2, Cpox, Nr6a1, Crk, Trp53rka, Atg101, Dnlz, Sugp1, Mau2, Nxt1, Borcs7, Tatdn3, Nsl1, Cdc6, Exoc7, Zfp108, Lsm10, Drg2, Dnajc11, Shoc2, Bbip1, Myl6b, Nup214, Mrps31, Utp15,
Ankra2, Usp40, Supv3l1, Srfbp1, Ssr3, Lrrc8a, Ice1, Sf3a3, Slx1b, Bola2, Med11, Zfp759, Usf1, Jarid2, Ddx49, Cope, Cbll1, Ccdc57, Cbx1, Rad1, Brix1, Psmc3, Taf9, Rad17, Ak6,
Rab33b, Ptrhd1, Cenpo, Crnkl1, Cfap61, Zfp128, Ppih, Nicn1, Cradd, Srcap, Mrpl30, Mitd1, Nup35, Zfp748, Sel1l, Dazap1, Ccdc117, Nup133, Wdr53, Fbxo45, Thoc6, Hcfc1r1, Ppip5k2, Gin1, Traf7,
Atp6v0b, Mtr, Cstf1, Aurka, Ino80e, Hirip3, Atg4b, Gemin6, Katnb1, Tmed5, Ccdc18, Rpl9, Lias, Ndufs7, Stoml2, Tyw3, Cryz, Grk5, Dnajc12, Tyw2, Wdtc1, Os9, Trim23, Trappc13, Shld3,
Rplp2, Zfp110, Slc25a19, Gpkow, Polk, Cert1, Hacd2, Ybey, Mcm3ap, Trap1, Uchl5, Ro60, Snrpd1, Bod1l, Mon1a, Nsfl1c, Ddx46, Trmt44, Mpc2, Dcaf6, Slc39a9, Erh, Snx3, Zfp91, Zfp458,
Phb2, Emg1, Acbd5, C9orf72, Ankle2, Lrrc59, Ncbp3, Zfp940, Shpk, Ctns, Snrnp27, Ermard, Top3a, Smcr8, Med24, Tomm40l, Apoa2, Smu1, Ubap2, Poc1a, Cuedc2, Adrm1, Coq9, Ciapin1, Zfpl1,
Ing4, Cdca5, Zfp169, Mib2, Atg4c, Ttc14, Wdr36, Mrpl12, Sphk2, Rpl18, Stx18, Ndufb7, Atp5f1e, Txlng, Adprs, Wdr25, Wars1, Rrp15, Cops7a, Lrriq3, Ints1, Fpgt, Tmem129, Tacc3, Tfip11,
Zfp87, Adss, Utp20, Fbxw2, Rpl7, Zfp263, Vps51, Aaas, Kmt2a, Ark2n, Rab18, Dpf1, Klhl8, Cdc16, Smn1, Txlna, Zfp84, Napepld, Ccdc174, Rdh10, Rbm38, Jrk, Hdac8, Exd2, Zfp418
